# INTERSTITIAL LUNG DISEASE

Organism: Homo sapiens
Source: Enrichr library Jensen DISEASES Experimental 2025
Set type: genes associated with a disease
Resource: http://diseases.jensenlab.org/

Genes (142):
- ABCC10 (ATP binding cassette subfamily C member 10)
- ACTRT3 (actin related protein T3)
- AKAP13 (A-kinase anchoring protein 13)
- AP2A2 (adaptor related protein complex 2 subunit alpha 2)
- AP4M1 (adaptor related protein complex 4 subunit mu 1)
- ARFRP1 (ARF related protein 1)
- ATP11A (ATPase phospholipid transporting 11A)
- AZGP1 (alpha-2-glycoprotein 1, zinc-binding)
- BAHD1 (bromo adjacent homology domain containing 1)
- BRD2 (bromodomain containing 2)
- BRSK2 (BR serine/threonine kinase 2)
- CCDC32 (coiled-coil domain containing 32)
- CCDC9B (coiled-coil domain containing 9B)
- CDC42EP5 (CDC42 effector protein 5)
- CENPT (centromere protein T)
- CGA (glycoprotein hormones, alpha polypeptide)
- CHST14 (carbohydrate sulfotransferase 14)
- CLPTM1L (CLPTM1 like)
- CNPY4 (canopy FGF signaling regulator 4)
- COL11A2 (collagen type XI alpha 2 chain)
- COL14A1 (collagen type XIV alpha 1 chain)
- COPS6 (COP9 signalosome subunit 6)
- CRHR1 (corticotropin releasing hormone receptor 1)
- CRIP3 (cysteine rich protein 3)
- CTRL (chymotrypsin like)
- DEPTOR (DEP domain containing MTOR interacting protein)
- DISP2 (dispatched RND transporter family member 2)
- DLK2 (delta like non-canonical Notch ligand 2)
- DPEP2 (dipeptidase 2)
- DPEP3 (dipeptidase 3)
- DPP9 (dipeptidyl peptidase 9)
- DSCC1 (DNA replication and sister chromatid cohesion 1)
- DSP (desmoplakin)
- DUS2 (dihydrouridine synthase 2)
- EDC4 (enhancer of mRNA decapping 4)
- ELFN1 (extracellular leucine rich repeat and fibronectin type III domain containing 1)
- FAM13A (family with sequence similarity 13 member A)
- FEM1A (fem-1 homolog A)
- FNDC11 (fibronectin type III domain containing 11)
- GJC3 (gap junction protein gamma 3)
- GMEB2 (glucocorticoid modulatory element binding protein 2)
- HBA1 (hemoglobin subunit alpha 1)
- HBA2 (hemoglobin subunit alpha 2)
- HBM (hemoglobin subunit mu)
- HBQ1 (hemoglobin subunit theta 1)
- HBZ (hemoglobin subunit zeta)
- HELZ2 (helicase with zinc finger 2)
- HLA-B (major histocompatibility complex, class I, B)
- HLA-DOA (major histocompatibility complex, class II, DO alpha)
- HLA-DPA1 (major histocompatibility complex, class II, DP alpha 1)
- HLA-DPB1 (major histocompatibility complex, class II, DP beta 1)
- HTR1A (5-hydroxytryptamine receptor 1A)
- HTR1E (5-hydroxytryptamine receptor 1E)
- INAFM2 (InaF motif containing 2)
- IVD (isovaleryl-CoA dehydrogenase)
- KANSL1 (KAT8 regulatory NSL complex subunit 1)
- KIAA1143 (KIAA1143)
- KIF15 (kinesin family member 15)
- KLHL25 (kelch like family member 25)
- KNL1 (kinetochore scaffold 1)
- KNSTRN (kinetochore localized astrin (SPAG5) binding protein)
- LAIR1 (leukocyte associated immunoglobulin like receptor 1)
- LAIR2 (leukocyte associated immunoglobulin like receptor 2)
- LCAT (lecithin-cholesterol acyltransferase)
- LENG8 (leukocyte receptor cluster member 8)
- LILRA4 (leukocyte immunoglobulin like receptor A4)
- LIME1 (Lck interacting transmembrane adaptor 1)
- LRRC31 (leucine rich repeat containing 31)
- LRRC34 (leucine rich repeat containing 34)
- LRRIQ4 (leucine rich repeats and IQ motif containing 4)
- LUC7L (LUC7 like)
- MAB21L1 (mab-21 like 1)
- MAD1L1 (mitotic arrest deficient 1 like 1)
- MAPT (microtubule associated protein tau)
- MBLAC1 (metallo-beta-lactamase domain containing 1)
- MCF2L (MCF.2 cell line derived transforming sequence like)
- MCM7 (minichromosome maintenance complex component 7)
- MECOM (MDS1 and EVI1 complex locus)
- MPG (N-methylpurine DNA glycosylase)
- MRM2 (mitochondrial rRNA methyltransferase 2)
- MUC5AC (mucin 5AC, oligomeric mucus/gel-forming)
- MUC5B (mucin 5B, oligomeric mucus/gel-forming)
- MUC6 (mucin 6, oligomeric mucus/gel-forming (gene/pseudogene))
- MYDGF (myeloid derived growth factor)
- MYNN (myoneurin)
- NBEA (neurobeachin)
- NPRL3 (NPR3 like, GATOR1 complex subunit)
- NRN1L (neuritin 1 like)
- NUTF2 (nuclear transport factor 2)
- PCSK6 (proprotein convertase subtilisin/kexin type 6)
- PHGR1 (proline, histidine and glycine rich 1)
- POLR3K (RNA polymerase III subunit K)
- PSKH1 (protein serine kinase H1)
- PSMB10 (proteasome 20S subunit beta 10)
- PTK6 (protein tyrosine kinase 6)
- PTPN14 (protein tyrosine phosphatase non-receptor type 14)
- RAD51 (RAD51 recombinase)
- RANBP10 (RAN binding protein 10)
- RHBDF1 (rhomboid 5 homolog 1)
- RMDN3 (regulator of microtubule dynamics 3)
- RPUSD2 (RNA pseudouridine synthase domain containing 2)
- RTEL1 (regulator of telomere elongation helicase 1)
- SELENOS (selenoprotein S)
- SH3PXD2A (SH3 and PX domains 2A)
- SLC12A4 (solute carrier family 12 member 4)
- SLC22A7 (solute carrier family 22 member 7)
- SLC2A4RG (SLC2A4 regulator)
- SLC6A18 (solute carrier family 6 member 18)
- SLC6A19 (solute carrier family 6 member 19)
- SLK (STE20 like kinase)
- SMYD2 (SET and MYND domain containing 2)
- SNRNP25 (small nuclear ribonucleoprotein U11/U12 subunit 25)
- SNRNP48 (small nuclear ribonucleoprotein U11/U12 subunit 48)
- SNRPA1 (small nuclear ribonucleoprotein polypeptide A')
- SPPL2C (signal peptide peptidase like 2C)
- SRMS (src-related kinase lacking C-terminal regulatory tyrosine and N-terminal myristylation sites)
- STH (saitohin)
- STMN3 (stathmin 3)
- STN1 (STN1 subunit of CST complex)
- TAF2 (TATA-box binding protein associated factor 2)
- TAF6 (TATA-box binding protein associated factor 6)
- TERT (telomerase reverse transcriptase)
- TGM4 (transglutaminase 4)
- THAP11 (THAP domain containing 11)
- TICAM1 (TIR domain containing adaptor molecule 1)
- TIGD2 (tigger transposable element derived 2)
- TIPE1 (TNF alpha induced protein 8 like 1)
- TJAP1 (tight junction associated protein 1)
- TMEM42 (transmembrane protein 42)
- TNFRSF6B (TNF receptor superfamily member 6b)
- TOLLIP (toll interacting protein)
- TRIM4 (tripartite motif containing 4)
- TSNAXIP1 (translin associated factor X interacting protein 1)
- TTBK1 (tau tubulin kinase 1)
- TTYH1 (tweety family member 1)
- ZBTB46 (zinc finger and BTB domain containing 46)
- ZDHHC3 (zDHHC palmitoyltransferase 3)
- ZGPAT (zinc finger CCCH-type and G-patch domain containing)
- ZKSCAN1 (zinc finger with KRAB and SCAN domains 1)
- ZNF3 (zinc finger protein 3)
- ZNF318 (zinc finger protein 318)
- ZSCAN21 (zinc finger and SCAN domain containing 21)
